# GO0010629 negative regulation of gene expression

Organism: Mus musculus
Source: miEAA, miRWalk GO mature

microRNAs (45):
- mmu-let-7b-5p
- mmu-miR-106b-5p
- mmu-miR-122-5p
- mmu-miR-124-3p
- mmu-miR-125b-5p
- mmu-miR-133a-3p
- mmu-miR-146a-5p
- mmu-miR-15a-5p
- mmu-miR-17-5p
- mmu-miR-181a-5p
- mmu-miR-19b-3p
- mmu-miR-1a-3p
- mmu-miR-203-3p
- mmu-miR-206-3p
- mmu-miR-20a-5p
- mmu-miR-223-3p
- mmu-miR-24-3p
- mmu-miR-25-3p
- mmu-miR-26a-5p
- mmu-miR-27b-3p
- mmu-miR-291a-3p
- mmu-miR-291b-3p
- mmu-miR-294-3p
- mmu-miR-295-3p
- mmu-miR-297a-5p
- mmu-miR-298-5p
- mmu-miR-29b-3p
- mmu-miR-301b-3p
- mmu-miR-302d-3p
- mmu-miR-30e-5p
- mmu-miR-324-3p
- mmu-miR-324-5p
- mmu-miR-326-3p
- mmu-miR-340-5p
- mmu-miR-34b-5p
- mmu-miR-351-5p
- mmu-miR-362-5p
- mmu-miR-425-5p
- mmu-miR-451a
- mmu-miR-466h-5p
- mmu-mir-483
- mmu-miR-541-5p
- mmu-miR-7b-5p
- mmu-miR-9-5p
- mmu-miR-93-5p
